# GTF2F2 (general transcription factor IIF subunit 2)

Organism: Homo sapiens
Source: ChIP-Atlas target genes
Method: ChIP-seq peaks within 5 kb of the transcription start site, averaged over public experiments; at most 1,000 genes are listed

Genes ranked by mean peak score (32):
MTRNR2L1, RGPD2, RGPD1, CDH11, LOC105378979, MTRNR2L2, MSH3, DHFR, DLG2, MTRNR2L8, IFIT3, UGT1A3, COL23A1, MTRNR2L9, CHMP6, WDR74, TMED2, BTG1, OAZ1, MTRNR2L10, RPS12, H2BC26, H2AC25, RPL23A, RAB34,
GAPDH, EEF1A1, ATF6, RPLP0, CLPTM1, H2AX, DBF4B
